cerebellar malformation
Homo sapiens, Harmonizome dataset HPO Gene-Disease Associations

Link: http://compbio.charite.de/hpoweb/showterm?id=HP:0002438
Set type: phenotype
Association: gene-phenotype associations by mapping disease genes to disease phenotypes
Measurement: association by data aggregation

Genes (140):
AHDC1, AHI1, ALX4, AP1S2, ARID1A, ARID1B, ASXL1, ATP6V0A2, ATR, B3GALNT2, B3GNT1, B4GALT1, B9D1, B9D2, BAZ1B, BMP4, BUB1, BUB1B, BUB3, CACNA1A, CC2D2A, CCDC22, CDKN1C, CEP164, CEP290,
CEP57, CHD7, CLIP2, COL4A1, CPLANE1, CRPPA, CSPP1, DHCR7, DOCK6, DOK7, DYNC2H1, EBP, ELN, EPG5, ERF, EVC, EVC2, FBN1, FGFR1, FGFR2, FGFR3, FKRP, FKTN, FLVCR2, FOXC1,
FTO, FUZ, GLI3, GNAQ, GPC3, GPC4, GRM1, GTF2I, GTF2IRD1, H19, HMGA2, HRAS, HYLS1, IFT172, INPP5E, ITPR1, KCNQ1OT1, KIF1A, KIF7, KRAS, L1CAM, LAMA1, LARGE1, LEMD3, LIMK1,
MKS1, MPL, MVK, NEK1, NOTCH2, NPHP1, NPHP3, NRAS, NSD1, OFD1, OPHN1, PAX2, PHGDH, PIEZO2, PIK3CA, PLG, POMGNT1, POMGNT2, POMK, POMT1, POMT2, POR, PORCN, PSAT1, QARS,
RAPSN, RBM10, RFC2, RNU4ATAC, RPE65, RPGRIP1, RPGRIP1L, RXYLT1, SACS, SALL1, SC5D, SEMA3E, SKI, SMARCA4, SMARCB1, SMARCE1, SOX11, SRD5A3, TBC1D24, TBL2, TCTN1, TCTN2, TFAP2A, TGFBR1, TGFBR2,
TMEM138, TMEM216, TMEM231, TMEM237, TMEM67, TRAPPC9, TSEN34, TSEN54, TUBA1A, VANGL1, WASHC5, WDPCP, WDR81, ZNF423, ZSWIM6
